Organism: Homo sapiens
Source: Harmonizome dataset CTD Gene-Chemical Interactions
Set type: chemical
Association: gene-chemical associations by manual literature curation
Measurement: association by literature curation

Genes (8):
ITGB1, GSR, SOD2, SOD1, MAPK3, MAPK1, IGF1, PEPD

Set: Nitrosourea Compounds
Link: http://ctdbase.org/detail.go?type=chem&acc=D009607
